Gene list: Defective ALG1 causes ALG1-CDG (CDG-1k)
Species: Homo sapiens
Database: Harmonizome dataset Reactome Pathways 2014
Set type: pathway

Genes (118):
- ALG8 (ALG8 alpha-1,3-glucosyltransferase)
- ST6GAL2 (ST6 beta-galactoside alpha-2,6-sialyltransferase 2)
- ST8SIA5 (ST8 alpha-N-acetyl-neuraminide alpha-2,8-sialyltransferase 5)
- GFPT2 (glutamine--fructose-6-phosphate transaminase 2)
- UGGT2 (UDP-glucose glycoprotein glucosyltransferase 2)
- DDOST (dolichyl-diphosphooligosaccharide--protein glycosyltransferase non-catalytic subunit)
- SEC23A (SEC23 homolog A, COPII component)
- MGAT3 (beta-1,4-mannosyl-glycoprotein 4-beta-N-acetylglucosaminyltransferase)
- PDIA3 (protein disulfide isomerase family A member 3)
- ALG14 (ALG14 UDP-N-acetylglucosaminyltransferase subunit)
- MGAT1 (alpha-1,3-mannosyl-glycoprotein 2-beta-N-acetylglucosaminyltransferase)
- MPDU1 (mannose-P-dolichol utilization defect 1)
- ALG13 (ALG13 UDP-N-acetylglucosaminyltransferase subunit)
- DPM1 (dolichyl-phosphate mannosyltransferase subunit 1, catalytic)
- GNE (glucosamine (UDP-N-acetyl)-2-epimerase/N-acetylmannosamine kinase)
- DPM2 (dolichyl-phosphate mannosyltransferase subunit 2, regulatory)
- ST3GAL3 (ST3 beta-galactoside alpha-2,3-sialyltransferase 3)
- B4GALT3 (beta-1,4-galactosyltransferase 3)
- MPI (mannose phosphate isomerase)
- ST3GAL6 (ST3 beta-galactoside alpha-2,3-sialyltransferase 6)
- NEU4 (neuraminidase 4)
- NPL (N-acetylneuraminate pyruvate lyase)
- MLEC (malectin)
- NANP (N-acetylneuraminic acid phosphatase)
- DHDDS (dehydrodolichyl diphosphate synthase subunit)
- MAN1B1 (mannosidase alpha class 1B member 1)
- MVD (mevalonate diphosphate decarboxylase)
- B4GALT6 (beta-1,4-galactosyltransferase 6)
- PGM3 (phosphoglucomutase 3)
- UGGT1 (UDP-glucose glycoprotein glucosyltransferase 1)
- ST3GAL4 (ST3 beta-galactoside alpha-2,3-sialyltransferase 4)
- PMM1 (phosphomannomutase 1)
- SRD5A3 (steroid 5 alpha-reductase 3)
- MANEA (mannosidase endo-alpha)
- GMPPA (GDP-mannose pyrophosphorylase A)
- NEU3 (neuraminidase 3)
- ALG12 (ALG12 alpha-1,6-mannosyltransferase)
- ALG2 (ALG2 alpha-1,3/1,6-mannosyltransferase)
- MGAT4A (alpha-1,3-mannosyl-glycoprotein 4-beta-N-acetylglucosaminyltransferase A)
- SEC24B (SEC24 homolog B, COPII component)
- B4GALT5 (beta-1,4-galactosyltransferase 5)
- ALG3 (ALG3 alpha-1,3- mannosyltransferase)
- ST6GAL1 (ST6 beta-galactoside alpha-2,6-sialyltransferase 1)
- ALG6 (ALG6 alpha-1,3-glucosyltransferase)
- CANX (calnexin)
- SLC17A5 (solute carrier family 17 member 5)
- SEC13 (SEC13 homolog, nuclear pore and COPII component)
- GLB1 (galactosidase beta 1)
- EDEM2 (ER degradation enhancing alpha-mannosidase like protein 2)
- DAD1 (defender against cell death 1)
- EDEM3 (ER degradation enhancing alpha-mannosidase like protein 3)
- MAN1A1 (mannosidase alpha class 1A member 1)
- ALG10B (ALG10 alpha-1,2-glucosyltransferase B)
- ST6GALNAC1 (ST6 N-acetylgalactosaminide alpha-2,6-sialyltransferase 1)
- SEC31A (SEC31 homolog A, COPII component)
- MGAT4C (MGAT4 family member C)
- MAGT1 (magnesium transporter 1)
- GFPT1 (glutamine--fructose-6-phosphate transaminase 1)
- UAP1 (UDP-N-acetylglucosamine pyrophosphorylase 1)
- CALR (calreticulin)
- MGAT4B (alpha-1,3-mannosyl-glycoprotein 4-beta-N-acetylglucosaminyltransferase B)
- STT3A (STT3 oligosaccharyltransferase complex catalytic subunit A)
- ALG11 (ALG11 alpha-1,2-mannosyltransferase)
- SEC24D (SEC24 homolog D, COPII component)
- ST8SIA3 (ST8 alpha-N-acetyl-neuraminide alpha-2,8-sialyltransferase 3)
- DPAGT1 (dolichyl-phosphate N-acetylglucosaminephosphotransferase 1)
- EDEM1 (ER degradation enhancing alpha-mannosidase like protein 1)
- ST6GALNAC3 (ST6 N-acetylgalactosaminide alpha-2,6-sialyltransferase 3)
- ALG10 (ALG10 alpha-1,2-glucosyltransferase)
- SEC24A (SEC24 homolog A, COPII component)
- SEC24C (SEC24 homolog C, COPII component)
- MAN2A2 (mannosidase alpha class 2A member 2)
- PREB (prolactin regulatory element binding)
- ALG1 (ALG1 chitobiosyldiphosphodolichol beta-mannosyltransferase)
- ST3GAL5 (ST3 beta-galactoside alpha-2,3-sialyltransferase 5)
- LMAN1 (lectin, mannose binding 1)
- PMM2 (phosphomannomutase 2)
- MOGS (mannosyl-oligosaccharide glucosidase)
- SLC35A1 (solute carrier family 35 member A1)
- ALG5 (ALG5 dolichyl-phosphate beta-glucosyltransferase)
- B4GALT2 (beta-1,4-galactosyltransferase 2)
- MCFD2 (multiple coagulation factor deficiency 2, ER cargo receptor complex subunit)
- ST8SIA1 (ST8 alpha-N-acetyl-neuraminide alpha-2,8-sialyltransferase 1)
- CMAS (cytidine monophosphate N-acetylneuraminic acid synthetase)
- DOLK (dolichol kinase)
- MGAT5 (alpha-1,6-mannosylglycoprotein 6-beta-N-acetylglucosaminyltransferase)
- MGAT2 (alpha-1,6-mannosyl-glycoprotein 2-beta-N-acetylglucosaminyltransferase)
- FUT8 (fucosyltransferase 8)
- ST6GALNAC4 (ST6 N-acetylgalactosaminide alpha-2,6-sialyltransferase 4)
- ST6GALNAC5 (ST6 N-acetylgalactosaminide alpha-2,6-sialyltransferase 5)
- GMPPB (GDP-mannose pyrophosphorylase B)
- TUSC3 (tumor suppressor candidate 3)
- MAN2A1 (mannosidase alpha class 2A member 1)
- MAN1C1 (mannosidase alpha class 1C member 1)
- SAR1B (secretion associated Ras related GTPase 1B)
- ST6GALNAC6 (ST6 N-acetylgalactosaminide alpha-2,6-sialyltransferase 6)
- NEU2 (neuraminidase 2)
- NANS (N-acetylneuraminate synthase)
- ST8SIA4 (ST8 alpha-N-acetyl-neuraminide alpha-2,8-sialyltransferase 4)
- GNPNAT1 (glucosamine-phosphate N-acetyltransferase 1)
- ST8SIA2 (ST8 alpha-N-acetyl-neuraminide alpha-2,8-sialyltransferase 2)
- ALG9 (ALG9 alpha-1,2-mannosyltransferase)
- B4GALT1 (beta-1,4-galactosyltransferase 1)
- RPN1 (ribophorin I)
- GANAB (glucosidase II alpha subunit)
- ST3GAL1 (ST3 beta-galactoside alpha-2,3-sialyltransferase 1)
- B4GALT4 (beta-1,4-galactosyltransferase 4)
- NEU1 (neuraminidase 1)
- ST6GALNAC2 (ST6 N-acetylgalactosaminide alpha-2,6-sialyltransferase 2)
- DOLPP1 (dolichyldiphosphatase 1)
- RPN2 (ribophorin II)
- ST8SIA6 (ST8 alpha-N-acetyl-neuraminide alpha-2,8-sialyltransferase 6)
- RFT1 (RFT1 glycolipid translocator homolog)
- MAN1A2 (mannosidase alpha class 1A member 2)
- CTSA (cathepsin A)
- ST3GAL2 (ST3 beta-galactoside alpha-2,3-sialyltransferase 2)
- PRKCSH (PRKCSH beta subunit of glucosidase II)
- DPM3 (dolichyl-phosphate mannosyltransferase subunit 3, regulatory)
